Organism: Bos taurus
Source: Gene Ontology annotations
Aspect: cellular component
Evidence codes: IBA biological aspect of ancestor; IEA electronic annotation; ISS sequence or structural similarity

Genes annotated directly (3):
- GLYR1 (glyoxylate reductase 1 homolog): part of, ISS; IEA
- TNP1 (transition protein 1): part of, IEA; ISS; IBA
- TNP2 (transition protein 2): part of, IEA; ISS; IBA

Genes annotated directly: part of, IEA (90):
H2BN1, H2BC5, LOC526789, LOC100297725, H4C14, H1-2, A0AAA9S9E6, RUVBL1, H1-12, A0AAA9TJG5, A0ABI0NRB4, H1-0, SHPRH, IRF4, LOC107131556, MBTD1, ACTL6A, KAT6B, PRM1, A0AAA9S2K6, KAT6A, H2AC25, H1-1, A0AAA9RY85, H2AX,
SLF1, H2BC1, NEFH, A0AAA9RXV7, MACROH2A2, HIST1H4D, A0AAA9SZG7, A0AAA9TKM2, LOC115945178, H3-3D, YEATS4, H2BC11, LOC782601, LOC619094, LOC528006, LOC132344729, LOC132345710, E1B7N2, A0ABI0P367, ACTB, LOC132344755, HP1BP3, H2B, A0A3Q1MJQ1, LOC107132619,
LOC132346307, H1-9, A0ABI0NWC0, VPS72, A0ABI0NUH6, A0A3Q1LNX0, MRGBP, H2BC3, H1-3, H1-5, H1-10, A0ABI0NJH9, H4C12, KDM1B, MACROH2A1, LOC613345, H1-4, A0AAA9SR86, SUBH2BV, A0AAA9TPY5, P62803, H1-6, A0ABI0P0R8, CENPA, LOC525863,
RUVBL2, LOC107131385, G3N081, LOC100847716, H2AC1, H3-5, LOC616431, ING3, KAT5, H1-8, LOC526226, LOC132346643, A0AAA9TDR2, H2AL1Q, SPHK2

Genes annotated directly: part of, IEA; IBA (34):
- A0A3Q1LMR9
- A0A3Q1M588
- F1MJU1
- F1MXH9
- G3MWH4
- G3N080
- G3N0F3
- G3N2A3
- G5E6E8
- H2AC10 (H2A clustered histone 10)
- H2AC12 (H2A clustered histone 12)
- H2AC20 (H2A clustered histone 20)
- H2AC21 (H2A clustered histone 21)
- H2AC6 (H2A clustered histone 6)
- H2AJ (H2A.J histone)
- H2AL3 (H2A.L variant histone 3)
- H2AZ1 (H2A.Z variant histone 1)
- H2AZ2 (H2A.Z variant histone 2)
- H2BC12 (H2B clustered histone 12)
- H2BC15 (H2B clustered histone 15)
- H2BC26 (H2B clustered histone 26)
- H2BK1 (H2B.K variant histone 1)
- H3-3A (H3.3 histone A)
- H3-4 (H3.4 histone, cluster member)
- HIST2H3D (histone cluster 2, H3d)
- LOC100301024 (histone H2B type 1-A)
- LOC523458 (histone H2B 1/2)
- LOC524236 (histone H2A type 1-B)
- LOC614881 (histone H2A type 3)
- LOC781224 (H3 histone, family 3A-like)
- P0C0S9
- P62808
- P68432
- P84227

GO term: nucleosome
A complex comprised of DNA wound around a multisubunit core and associated proteins, which forms the primary packing unit of DNA into higher order structures.
Identifier: GO:0000786
Parent terms: is a protein-DNA complex; part of chromatin
Child terms with annotated genes: CENP-A containing nucleosome (5)
